GO term: pore complex
Species: Canis lupus familiaris
Database: Gene Ontology annotations
Description: A protein complex providing a discrete opening in a membrane that allows the passage of gases and/or liquids.
Identifier: GO:0046930
Synonyms: pore
Parent terms: is a membrane protein complex
Child terms with annotated genes: membrane attack complex (7); mitochondrial permeability transition pore complex (7); glomerular endothelium fenestra (1)
Aspect: cellular component
Evidence codes: IBA biological aspect of ancestor; IEA electronic annotation

Genes annotated directly (1):
- PLEKHA7 (pleckstrin homology domain containing A7): part of, IBA; IEA

Genes annotated directly: part of, IEA (4):
PDZD11, BCL2, TSPAN33, ADAM10

Further genes annotated to more specific terms (15):
A0A8I3Q5C3, C5, C6, C7, C8A, C8B, C8G, C9, CD34, PPIF, SLC25A31, SLC25A4, SLC25A5, SLC25A6, SPG7
